Organism: Homo sapiens
Source: Probes & Drugs

Targets (9):
- TUBA1A (tubulin alpha 1a): cellular pActivity 6.52
- TUBA1B (tubulin alpha 1b): cellular pActivity 6.52
- TUBA1C (tubulin alpha 1c): cellular pActivity 6.52
- TUBA3C (tubulin alpha 3c): cellular pActivity 6.52
- TUBA3E (tubulin alpha 3e): cellular pActivity 6.52
- TUBA4A (tubulin alpha 4a): cellular pActivity 6.52
- TUBA8 (tubulin alpha 8): cellular pActivity 6.52
- TUBAL3 (tubulin alpha like 3): cellular pActivity 6.52
- TUBB (tubulin beta class I): cellular pActivity 7.76

Compound: PD215228
